Organism: Danio rerio
Source: ZFIN single-gene phenotypes, by affected structure or process
Aspect: biological process

Genes whose perturbation gives this phenotype (2):
- foxd3 (forkhead box D3): (disrupted) foxd3<zdf10/zdf10> ZDB-PUB-090518-13
- tfap2a (transcription factor AP-2 alpha): (disrupted) tfap2a<ts213/ts213> ZDB-PUB-090518-13

Further genes annotated to more specific terms (24):
- arl6ip1 (ARL6 interacting reticulophagy regulator 1)
- ascl1a (achaete-scute family bHLH transcription factor 1a)
- bmp2b (bone morphogenetic protein 2b)
- bmp5 (bone morphogenetic protein 5)
- celsr2 (cadherin, EGF LAG seven-pass G-type receptor 2)
- chn1 (chimerin 1)
- elp1 (elongator acetyltransferase complex subunit 1)
- fscn1a (fascin actin-bundling protein 1a)
- hand2 (heart and neural crest derivatives expressed 2)
- hoxb1a (homeobox B1a)
- kifbp (kinesin family binding protein)
- mdga2a (MAM domain containing glycosylphosphatidylinositol anchor 2a)
- med24 (mediator complex subunit 24)
- meis3 (myeloid ecotropic viral integration site 3)
- oprd1b (opioid receptor, delta 1b)
- oprl1 (opiate receptor-like 1)
- pax2a (paired box 2a)
- pax3a (paired box 3a)
- phox2bb (paired like homeobox 2Bb)
- rest (RE1-silencing transcription factor)
- ret (ret proto-oncogene receptor tyrosine kinase)
- scrib (scribble planar cell polarity protein)
- utp25 (UTP25 small subunit processor component)
- vangl2 (VANGL planar cell polarity protein 2)

Phenotype: autonomic nervous system development
The process whose specific outcome is the progression of the autonomic nervous system over time, from its formation to the mature structure. The autonomic nervous system is composed of neurons that are not under conscious control, and is comprised of two antagonistic components, the sympathetic and parasympathetic nervous systems. The autonomic nervous system regulates key functions including the activity of the cardiac (heart) muscle, smooth muscles (e.g. of the gut), and glands.
Identifier: GO:0048483
Parent terms: is a system development; is a animal gross anatomical part developmental process; part of nervous system development
Child terms with annotated genes: enteric nervous system development (11); sympathetic nervous system development (4); parasympathetic nervous system development (8); neural crest cell migration involved in autonomic nervous system development (4)
